# PMC6308911-mmc1.xlsx-ChEA IR IGH NGH-Unnamed 28 INSR

Organism: Homo sapiens
Source: Enrichr library Rummagene kinases
Set type: gene sets mined from supplementary tables of open-access papers
Resource: https://rummagene.com/

Genes (58):
KCNAB1 GPRC5C MMP17 TGFBR1 EZR EGFL6 SDK1 SFRP2 RAMP1 SMPDL3A IL6 MYH2 KAZALD1 MTUS1 LRFN4 HNRNPA2B1 KIT TLR3 DAB1 B4GALT6 TCF4 GLYCTK RBMS3 PLXDC2 PFKL
PSPH ACVR2A TBC1D1 IGSF10 LARP6 ANO4 ZRANB2 SPOCD1 POPDC3 BCL2L1 GNG11 PDE3A CRISPLD2 TPM2 FRAS1 EEF1A2 MET SLCO4C1 AVPR1A F3 TERF1 CD302 OLFM2 MAF SNRPE
RC3H1 SPATA13 CRYAB ELMO1 DUSP1 PCDH9 PI15 HOPX

Study: PMC6308911
